Organism: Canis lupus familiaris
Source: Gene Ontology annotations
Aspect: cellular component
Evidence codes: IBA biological aspect of ancestor; IEA electronic annotation; ISS sequence or structural similarity

Genes annotated directly (13):
- A0A8I3RV69: is active in, IBA
- ACTB (actin beta): located in, ISS
- CAV1 (caveolin 1): colocalizes with, IBA; IEA | located in, IEA
- CAV2 (caveolin 2): colocalizes with, IBA | located in, IEA
- CAV3 (caveolin 3): colocalizes with, IBA | located in, IEA
- FLRT1 (fibronectin leucine rich transmembrane protein 1): colocalizes with, IEA | located in, IEA
- FLRT2 (fibronectin leucine rich transmembrane protein 2): colocalizes with, IEA | located in, IEA
- FLRT3 (fibronectin leucine rich transmembrane protein 3): colocalizes with, IEA | located in, IEA
- MYH9 (myosin heavy chain 9): colocalizes with, IEA; ISS
- SDC4 (syndecan 4): is active in, IBA
- VASP (vasodilator stimulated phosphoprotein): located in, IEA | is active in, IBA
- XIRP1 (xin actin binding repeat containing 1): colocalizes with, IBA; IEA | located in, IEA
- XIRP2 (xin actin binding repeat containing 2): colocalizes with, IBA; IEA | located in, IEA

Genes annotated directly: located in, IEA (84):
A0A8I3PC97, A0A8I3PUS9, A0A8I3SCQ1, ACTN2, ACTN3, ADD1, ADGRB1, AMBRA1, ARHGAP22, ARHGAP26, ATAT1, AVIL, BCAR1, CASS4, CNN1, CNN2, CNN3, CORO2B, CPNE3, DIXDC1, EFS, ENAH, EPHA2, FAM107A, FBLIM1,
FES, FHL2, FLII, FOCAD, GAK, GIT1, GRB7, HCK, IQGAP1, ITGA11, ITGA2, ITGA2B, ITGAV, ITGB2, ITGB4, LIMA1, LIMD1, LIMK1, LIMS2, MAP2K1, MAP2K2, MAPRE2, MISP, MPZL1, MTSS2,
NECTIN2, NEDD9, NOX4, NPHS1, NRP1, PALLD, PARVA, PARVB, PDLIM2, PDPK1, PGM5, PIK3R2, PPFIA1, PRUNE1, PTK2, PTPRA, PTPRC, PVR, PXN, RSU1, SCARF2, SH3KBP1, SLC6A4, SLC9A5, SORBS1,
SORBS2, SYNE2, SYNPO2, TEK, TES, THY1, TNS2, TNS3, WASF1

Genes annotated directly: is active in, IBA | located in, IEA (29):
- A0A8I3PE82
- ARHGAP24 (Rho GTPase activating protein 24)
- ASAP3 (ArfGAP with SH3 domain, ankyrin repeat and PH domain 3)
- DLC1 (DLC1 Rho GTPase activating protein)
- DST (dystonin)
- FERMT1 (FERM domain containing kindlin 1)
- FERMT2 (FERM domain containing kindlin 2)
- ILK (integrin linked kinase)
- ITGB1 (integrin subunit beta 1)
- ITGB3 (integrin subunit beta 3)
- ITGB5 (integrin subunit beta 5)
- ITGB6 (integrin subunit beta 6)
- ITGB7 (integrin subunit beta 7)
- ITGB8 (integrin subunit beta 8)
- ITGBL1 (integrin subunit beta like 1)
- LASP1 (LIM and SH3 protein 1)
- LIMS1 (LIM zinc finger domain containing 1)
- LPP (LIM domain containing preferred translocation partner in lipoma)
- PARVG (parvin gamma)
- PEAK3 (PEAK family member 3)
- PLEC (plectin)
- PTK2B (protein tyrosine kinase 2 beta)
- TLN1 (talin 1)
- TLN2 (talin 2)
- TNS1 (tensin 1)
- TNS4 (tensin 4)
- TRIP6 (thyroid hormone receptor interactor 6)
- VCL (vinculin)
- ZYX (zyxin)

Genes annotated directly: colocalizes with, IEA (5):
PHLDB2, RDX, ITGA5, DAG1, EZR

Shown not to apply (1):
- NME2 (non-metastatic cells 2, protein (NM23B) expressed in): located in, ISS

GO term: focal adhesion
A cell-substrate junction that anchors the cell to the extracellular matrix and that forms a point of termination of actin filaments. In insects focal adhesion has also been referred to as hemi-adherens junction (HAJ).
Identifier: GO:0005925
Synonyms: connecting hemi-adherens junction; focal contact; HAJ; hemi-adherens junction
Parent terms: is a cell-substrate junction
